tRNA-dihydrouridine17 synthase activity
Homo sapiens, Gene Ontology annotations

Catalysis of the reaction: a 5,6-dihydrouracil17 in tRNA + NAD(P) = H+ + a uracil17 in tRNA + NAD(P)H.

Identifier: GO:0102263
Parent terms: is a tRNA dihydrouridine synthase activity
Aspect: molecular function
Evidence codes: IDA direct assay; IEA electronic annotation

Genes annotated directly (1):
- DUS1L (dihydrouridine synthase 1 like): enables, IDA PMID:39354220; IEA
